Organism: Drosophila melanogaster
Source: Alliance of Genome Resources disease annotations
Evidence codes: IEA electronic annotation

Associated genes (1):
- sls (sallimus): implicated via orthology, IEA based on MYOT (Hsa)

Disease: myofibrillar myopathy 3
A myofibrillar myopathy that has material basis in heterozygous mutation in the MYOT gene on chromosome 5q31.
Identifier: DOID:0080094
Synonyms: autosomal dominant limb-girdle muscular dystrophy type 1A; autosomal dominant spheroid body myopathy; LGMD1; LGMD 1A; LGMD1A; limb-girdle muscular dystrophy due to myotilin deficiency
Parent terms: is a myofibrillar myopathy; is a autosomal dominant limb-girdle muscular dystrophy
